Crohn's disease
Saccharomyces cerevisiae S288C, Alliance of Genome Resources disease annotations

An intestinal disease that involves inflammation located in intestine.

Identifier: DOID:8778
Synonyms: Crohn's disease of colon; Crohn's disease of large bowel; Crohn's enteritis; Crohn disease; Crohns disease; granulomatous colitis
Parent terms: is a inflammatory bowel disease
Evidence codes: IEA electronic annotation

Associated genes (15):
- AIM14 (putative metalloreductase): marker via orthology, IEA based on DUOX2 (Hsa)
- PHO8 (alkaline phosphatase PHO8): marker via orthology, IEA based on ALPI (Hsa)
- STE6 (ATP-binding cassette a-factor transporter STE6): implicated via orthology, IEA based on ABCB1 (Hsa)
- SMF3 (putative divalent metal ion transporter SMF3): implicated via orthology, IEA based on SLC11A1 (Hsa)
- FPS1 (Fps1p): marker via orthology, IEA based on AQP7 (Hsa)
- AQY3 (Aqy3p): marker via orthology, IEA based on AQP7 (Hsa)
- FRE5 (putative ferric-chelate reductase): marker via orthology, IEA based on DUOX2 (Hsa)
- FRE8 (putative ferric-chelate reductase): marker via orthology, IEA based on DUOX2 (Hsa)
- RSC2 (Rsc2p): marker via orthology, IEA based on PBRM1 (Hsa)
- SMF2 (divalent metal ion transporter SMF2): implicated via orthology, IEA based on SLC11A1 (Hsa)
- PTP1 (tyrosine protein phosphatase PTP1): implicated via orthology, IEA based on PTPN22 (Hsa)
- SMF1 (divalent metal ion transporter SMF1): implicated via orthology, IEA based on SLC11A1 (Hsa)
- FAB1 (1-phosphatidylinositol-3-phosphate 5-kinase): implicated via orthology, IEA based on Pikfyve (Mmu)
- RSC1 (RSC subunit protein RSC1): marker via orthology, IEA based on PBRM1 (Hsa)
- GTT2 (glutathione transferase GTT2): implicated via orthology, IEA based on GSTT1 (Hsa)
